Multiple myeloma
Homo sapiens, Enrichr library PheWeb 2019

Set type: genes mapped to variants associated with a trait
Resource: http://pheweb.sph.umich.edu/

Genes (14):
TEAD1, THRAP3, ZBTB16, UGT1A7, AP3S1, MBNL1, UGT1A10, UGT1A1, UGT1A9, CRISPLD1, SLITRK5, CNTNAP5, UGT1A6, HRH2
